GO term: negative regulation of cell-substrate adhesion
Species: Dictyostelium discoideum
Database: Gene Ontology annotations
Description: Any process that decreases the frequency, rate or extent of cell-substrate adhesion. Cell-substrate adhesion is the attachment of a cell to the underlying substrate via adhesion molecules.
Identifier: GO:0010812
Parent terms: is a negative regulation of cell adhesion; is a regulation of cell-substrate adhesion
Regulates: negatively regulates cell-substrate adhesion
Child terms with annotated genes: negative regulation of substrate adhesion-dependent cell spreading (1)
Aspect: biological process
Evidence codes: IMP mutant phenotype

Genes annotated directly (3):
- frmA (FERM domain-containing protein): acts upstream of or within, IMP PMID:18349074
- krsB (MST subfamily kinase): acts upstream of or within, IMP PMID:22847424
- rapC (Ras GTPase): acts upstream of or within, IMP PMID:29614268
